Phenotype: decreased myeloid cell number
Species: Mus musculus
Database: Mouse Genome Informatics, Mammalian Phenotype annotations of single-gene genotypes
Description: reduction in the expected number of cells of the myeloid lineage
Identifier: MP:0013662
Parent terms: is a decreased hematopoietic cell number; is a abnormal myeloid cell number
Child terms with annotated genes: decreased erythrocyte cell number (353); thrombocytopenia (268); reticulocytopenia (9); decreased erythroblast number (11); decreased myeloid cell number in bone marrow (2)
Further genes annotated only to more specific terms: 573

Genes whose perturbation gives this phenotype (3):
- Mirc11: Mirc11<tm1Rdhl>/Mirc11<tm1Rdhl> PMID:27084569
- Mirc1: Mirc1<tm1.1Aven>/Mirc1<tm1.1Aven> PMID:26029871; Mirc1<tm2.1Aven>/Mirc1<tm2.1Aven> PMID:26029871; Mirc1<tm3.1Aven>/Mirc1<tm3.1Aven> PMID:26029871
- Gkn2 (gastrokine 2): Gkn2<tm1.1(KOMP)Vlcg>/Gkn2<tm1.1(KOMP)Vlcg> PMID:26974160
